# Malignant Peripheral Nerve Sheath Tumor

Organism: Homo sapiens
Source: DisGeNET, all sources
Class: Neoplastic Process

Score 0.3 or more (4):
NF1, NRAS, HTRA1, SH3PXD2A

Score 0.1 to 0.3 (4):
CDKN2A, EGFR, TP53, SUZ12

Score below 0.1, mostly text-mined (253):
MDM2, MAP2K7, S100A1, S100B, EED, CCND1, BRAF, EZH2, SMARCB1, VEGFA, H3P10, CDK4, HGF, NRG1, PDGFRA, TOP2A, BMP2, CD38, CTNNB1, EGF, EPHB2, ERBB2, ABCB1, MAPK1, BRD4,
HIF1A, KRAS, MDK, MET, PDGFRB, PTEN, SOX9, AURKA, TLE1, CXCR4, TBC1D9, SMUG1, AKT1, BIRC5, BCL2, CD44, CDKN2B, CRABP2, EFNA3, EIF4A1, EIF4A2, EIF4E, EIF4G1, FN1, MTOR,
HRAS, IL13, IL13RA2, KDR, KPNB1, MMP13, PAK1, MAPK3, MAPK8, MAP2K1, CXCL12, SLC5A5, SOX10, SPP1, SS18, SYT1, TAFAZZIN, TNF, TYK2, HMGA2, LATS1, YAP1, NES, HDAC8, MIR210,
MIR30D, LOC110806263, ACVRL1, ADA, ADM, PARP1, AHR, ATRX, BCAT1, BCL6, BMP4, BRCA1, BRCA2, BUB1B, CD34, CDKN1B, CEACAM5, CHD4, CNP, CSF1R, CSF2, CTAG1B, CTLA4, DACH1, DCN,
DDIT3, DDX5, DMP1, DUSP1, DUSP5, DUSP6, ERBB4, EYA4, ESR1, ESR2, EVI2A, EWSR1, EZH1, FABP7, FGF8, FOXM1, G6PD, HDGF, HMGA1, HMMR, HSF1, HTC2, TNC, IFI27, IGF1R,
IGFBP6, IL1R1, IL4, INSRR, ITGB4, ITGB8, KIT, LAMC2, LGALS1, LIMK1, SMAD1, MAGEA4, MAGEB2, MCL1, CD46, MEIS1, MMP12, ABCC1, MUC4, MVD, MXI1, MYCN, NCAM1, NGFR, NOTCH1,
OMG, PAX3, PCNA, PDGFA, PDGFRL, SERPINF1, PF4, PIK3CA, PIK3CB, PIK3CD, PIK3CG, PLK1, PMP22, PTPA, PRKAR1A, PSMD9, RAC1, RAF1, RASA1, RB1, RPS6, RRM2, SLPI, SOAT1, SPTBN2,
SST, SSX2, STAT1, STAT3, SYN1, TAGLN, TERT, TGFA, NKX2-1, TOP1, TRIO, TSC1, TSC2, TWIST1, WT1, VEZF1, PAX8, FGF23, COIL, USP9X, BAP1, RECK, CUL1, BECN1, ABCC3,
CCN5, ABCG2, TCL1B, HDAC9, PARP2, TSHZ1, CIB1, ZNRD2, CXCR6, DCTN6, RASSF1, EXOC3, CHSY1, KANK1, QPCT, SULT4A1, AGO2, PDCD4, SGSM3, DROSHA, CD274, GEMIN4, TMED7, GAL, CXXC5,
COPRS, ADAP2, WDR48, CXCL16, EXOC4, ATAD5, RNF135, KDM2B, HAVCR2, NKD2, DNER, MSI2, UHMK1, NMS, FOXR2, IRX2, CTAG1A, RSPO2, TICAM2, MIR10B, MIR204, MIR206, MIR21, MIR30A, MIR34A,
SSX2B, TMED7-TICAM2, H3P23

UMLS: C0751690
